# nucleoside phosphate metabolic process

Organism: Rattus norvegicus
Source: Gene Ontology annotations
Aspect: biological process
Further genes annotated only to more specific terms: 528
Evidence codes: IBA biological aspect of ancestor; IEA electronic annotation; ISO sequence orthology

The chemical reactions and pathways involving any phosphorylated nucleoside.

Genes annotated directly (5):
- Bpgm (bisphosphoglycerate mutase): acts upstream of or within, ISO
- Galk1 (galactokinase 1): involved in, IEA
- Galk2 (galactokinase 2): involved in, IEA
- Nudt14 (nudix hydrolase 14): involved in, IBA
- Nudt5 (nudix hydrolase 5): involved in, IBA

Identifier: GO:0006753
Synonyms: nucleoside phosphate metabolism
Parent terms: is a organophosphate metabolic process; is a nucleobase-containing small molecule metabolic process
Child terms with annotated genes: acyl-CoA metabolic process (89); nucleotide metabolic process (394); nucleoside monophosphate metabolic process (71); nucleoside diphosphate metabolic process (98); purine nucleoside triphosphate metabolic process (176); pyrimidine nucleoside triphosphate metabolic process (26); nucleotide-sugar metabolic process (40); coenzyme A metabolic process (18); nucleoside bisphosphate metabolic process (9); nucleoside phosphate catabolic process (150); nucleoside phosphate biosynthetic process (246)
